# TMEM85

Organism: Homo sapiens
Source: Enrichr library BioPlex 2017
Set type: proteins that physically interact with the named protein or belong to its complex
Resource: http://bioplex.hms.harvard.edu/

Genes (13):
WFDC2 CSGALNACT2 IFNA21 EMC7 EMC9 TRDN EMC2 GNRH1 LACRT EMC3 MUCL1 SLC18A1 SCGB1D1
